Cell type: Esophageal cell, Duodenum
Species: Homo sapiens
Database: CellMarker 2.0
Papers: Human gastrointestinal epithelia of the esophagus, stomach, and duodenum resolved at single-cell resolution. Cell reports 2021 (PMID 33691112)
Tissue: Duodenum
Condition: normal

Marker genes (3):
- KRT13 (keratin 13): experiment (PMID 33691112)
- KRT14 (keratin 14): experiment (PMID 33691112)
- KRT4 (keratin 4): experiment (PMID 33691112)
